Organism: Mus musculus
Source: MSigDB 2026.2.Mm, Mammalian Phenotype Ontology

Members (33):
Rhoh, Tnfrsf25, Ccdc86, Gzmb, Cd247, Mdm4, Cdk6, Casp9, Perp, Cd274, Tmem109, Stk38, Gt(ROSA)26Sor, Mapk8, Serpinb9, Prkdc, Map2k3, Bmf, Ets1, Lcn2, Ifnar1, Mapk9, Cyp11a1, Dtx1, Prkcq,
Def6, Trp53, Prf1, Mdm2, Rnasel, Nr3c1, Klf13, Bcl2l11

Set: MP_DECREASED_T_CELL_APOPTOSIS
decrease in the number of T cells undergoing programmed cell death
Exact source: MP:0006414
